Organism: Sus scrofa
Source: Gene Ontology annotations
Aspect: biological process
Evidence codes: IEA electronic annotation; ISS sequence or structural similarity

Genes annotated directly (3):
- ATP13A3 (ATPase 13A3): involved in, IEA
- SLC22A1 (solute carrier family 22 member 1): involved in, IEA; ISS
- SLC22A2 (solute carrier family 22 member 2): involved in, IEA; ISS

GO term: putrescine transport
The directed movement of putrescine into, out of or within a cell, or between cells, by means of some agent such as a transporter or pore. Putrescine is 1,4-diaminobutane, the polyamine formed by decarboxylation of ornithine and the metabolic precursor of spermidine and spermine.
Identifier: GO:0015847
Parent terms: is a polyamine transport
